regulation of homologous chromosome segregation (GO:0060629)
Mus musculus, miEAA, GO Annotations indirect mature

microRNAs (5):
- mmu-miR-1960
- mmu-miR-1971
- mmu-miR-1981-5p
- mmu-miR-3110-5p
- mmu-miR-5125
